Compounds and their targets, DGIdb
Organism: Homo sapiens

Revolade/Promacta: MPL (TTD)
AS-1670542: MPL (TTD)
NIP-004: MPL (TTD)
BVI-007: MPL (TTD); THPO (TTD)
TOTROMBOPAG: MPL (TTD, TdgClinicalTrial)
SB-559448: MPL (TdgClinicalTrial)
AVATROMBOPAG MALEATE: MPL (agonist; ChEMBL)
RAFUTROMBOPAG: MPL (agonist; ChEMBL)
HETROMBOPAG OLAMINE: MPL (agonist; ChEMBL)
HETROMBOPAG: MPL (agonist; GuideToPharmacology)
THROMBOPOIETIN: MPL (agonist; GuideToPharmacology)
XANTHINE OXIDASE INHIBITOR: MPO (NCI)
ASULACRINE ISETHIONATE: MPO (NCI)
SULFONE ANTI-INFECTIVE AGENT: MPO (NCI); CTSG (NCI)
GRANULOCYTE COLONY-STIMULATING FACTOR: MPO (NCI); IL17F (NCI)
ANTICOAGULANT AGENT: MPO (NCI); LEP (NCI); FST (NCI)
E-101 SOLUTION: MPO (TTD)
VERDIPERSTAT: MPO (inhibitor; ChEMBL, GuideToPharmacology, TTD)
AMINOPYRIDINE 2: MPO (inhibitor; GuideToPharmacology)
AZD5904: MPO (inhibitor; GuideToPharmacology)
COMPOUND 28 [PMID: 28671460]: MPO (inhibitor; GuideToPharmacology)
PF-06282999: MPO (inhibitor; GuideToPharmacology)
MITIPERSTAT: MPO (inhibitor; GuideToPharmacology, TTD); TPO (inhibitor; GuideToPharmacology)
I3MT-3: MPST (inhibitor; GuideToPharmacology)
BETA-ALANINE: MRGPRD (agonist; GuideToPharmacology)
BOVINE ADRENAL MEDULLA PEPTIDE 8-22: MRGPRX1 (agonist; GuideToPharmacology)
COMPOUND 2 [PMID: 19230660]: MRGPRX2 (agonist; GuideToPharmacology)
PAMP-20: MRGPRX2 (agonist; GuideToPharmacology)
(R)-ZINC-3573: MRGPRX2 (agonist; GuideToPharmacology)
COMPOUND 48/80: MRGPRX2 (agonist; GuideToPharmacology)
PAMP-12 (HUMAN): MRGPRX2 (agonist; GuideToPharmacology)
TAN-67: MRGPRX2 (agonist; GuideToPharmacology)
GPR15L: MRGPRX2 (agonist; GuideToPharmacology); MRGPRX1 (agonist; GuideToPharmacology); GPR15 (agonist; GuideToPharmacology)
QWF: MRGPRX2 (inhibitor; GuideToPharmacology)
RETAPAMULIN: MRPL36 (inhibitor; ChEMBL)
CLINDAMYCIN HYDROCHLORIDE: MRPL36 (inhibitor; ChEMBL); RPSA (inhibitor; ChEMBL)
CETHROMYCIN: MRPL36 (inhibitor; ChEMBL); RPSA (inhibitor; ChEMBL)
SPECTINOMYCIN HYDROCHLORIDE: MRPL36 (inhibitor; ChEMBL); RPSA (inhibitor; ChEMBL)
DIHYDROSTREPTOMYCIN SULFATE: MRPL36 (inhibitor; ChEMBL); RPSA (inhibitor; ChEMBL)
SPIRAMYCIN: MRPL36 (inhibitor; ChEMBL); RPSA (inhibitor; ChEMBL)
